Organism: Saccharomyces cerevisiae S288C
Source: Gene Ontology annotations
Aspect: biological process
Evidence codes: IBA biological aspect of ancestor; IMP mutant phenotype

Genes annotated directly (11):
- GLE2 (RNA export factor GLE2): involved in, IMP PMID:20098417; IMP PMID:20932479; IBA
- MLP2 (Mlp2p): involved in, IMP PMID:20932479
- NUP1 (FG-nucleoporin NUP1): involved in, IMP PMID:16760982; IMP PMID:20098417
- NUP133 (Nup133p): involved in, IBA
- NUP157 (Nup157p): involved in, IMP PMID:20098417; IMP PMID:20932479; IBA
- NUP170 (Nup170p): involved in, IBA
- NUP2 (nucleoporin NUP2): involved in, IMP PMID:20932479
- NUP42 (FG-nucleoporin NUP42): involved in, IMP PMID:20098417; IMP PMID:20932479
- NUP60 (FG-nucleoporin NUP60): involved in, IMP PMID:20098417; IMP PMID:20932479; IMP PMID:21036941
- PUT3 (Put3p): involved in, IMP PMID:22579222
- SCC2 (cohesin-loading factor complex subunit SCC2): involved in, IMP PMID:19948494

Further genes annotated to more specific terms (11):
NUP49, NUP145, NUP84, NUP100, LRP1, RRP6, THP1, SUS1, NUP120, SAC3, NUP116

GO term: transcription-dependent tethering of RNA polymerase II gene DNA at nuclear periphery
The chromosome organization process in which the DNA sequence containing a gene transcribed by RNA polymerase II is maintained in a specific location at the nuclear periphery. In S. cerevisiae, this process involves cis-acting DNA sequences such as the TATA box and upstream activating sequence (UAS) elements, trans-acting transcriptional activators, and also the 3'-UTR of the transcript.
Identifier: GO:0000972
Parent terms: is a chromosome organization
Child terms with annotated genes: post-transcriptional tethering of RNA polymerase II gene DNA at nuclear periphery (18)
